Organism: Homo sapiens
Source: Gene Ontology annotations
Aspect: biological process
Evidence codes: IDA direct assay

Genes annotated directly (1):
- MROH1 (maestro heat like repeat family member 1): involved in, IDA PMID:38538795

GO term: lysosome fission
The process by which lysosomes undergo budding and fission to maintain their steady-state number, shape, size, composition and function, and to accomplish regeneration.
Identifier: GO:0170064
Parent terms: is a organelle fission
